Pseudoachondroplasia
Homo sapiens, Enrichr library Jensen DISEASES

Set type: genes associated with a disease
Resource: http://diseases.jensenlab.org/

Genes (13):
- CALM1 (calmodulin 1)
- CALM2 (calmodulin 2)
- CALM3 (calmodulin 3)
- COL9A1 (collagen type IX alpha 1 chain)
- COL9A2 (collagen type IX alpha 2 chain)
- COL9A3 (collagen type IX alpha 3 chain)
- COMP (cartilage oligomeric matrix protein)
- HAPLN1 (hyaluronan and proteoglycan link protein 1)
- MATN3 (matrilin 3)
- MATN4 (matrilin 4)
- SLC26A2 (solute carrier family 26 member 2)
- THBS3 (thrombospondin 3)
- TRAPPC2B (trafficking protein particle complex subunit 2B)
